GO term: GID complex
Species: Xenopus tropicalis
Database: Gene Ontology annotations
Description: A protein complex with ubiquitin ligase activity that, in Saccharomyces cerevisiae, is involved in proteasomal degradation of fructose-1,6-bisphosphatase (FBPase) and phosphoenolpyruvate carboxykinase during the transition from gluconeogenic to glycolytic growth conditions. It appears to play a broader role in cellular homeostasis and development in other species.
Identifier: GO:0034657
Synonyms: C-terminal to LisH complex; CTLH complex
Parent terms: is a ubiquitin ligase complex
Aspect: cellular component
Evidence codes: IBA biological aspect of ancestor

Genes annotated directly: part of, IBA (4):
- armc8 (armadillo repeat containing 8)
- gid4 (GID complex subunit 4 homolog)
- maea (macrophage erythroblast attacher)
- rmnd5a (required for meiotic nuclear division 5 homolog A)
